# Joubert syndrome 14

Organism: Drosophila melanogaster
Source: Alliance of Genome Resources disease annotations
Evidence codes: IEA electronic annotation

A Joubert syndrome characterized by severe mental retardation, hypoplasia of the cerebellar vermis and molar tooth sign on brain imaging, hypotonia, abnormal breathing pattern in infancy, and dysmorphic facial features that has material basis in homozygous or compound heterozygous mutation in the TMEM237 gene on chromosome 2q33.

Associated genes (1):
- CG14186 (uncharacterized protein): implicated via orthology, IEA based on TMEM237 (Hsa)

Identifier: DOID:0110983
Synonyms: JBTS14
Parent terms: is a Joubert syndrome; is a intellectual disability
